Organism: Homo sapiens
Source: Probes & Drugs

Targets (6):
- AAK1 (AP2 associated kinase 1): inhibitor; biochemical pActivity 5.85
- BMP2K (BMP2 inducible kinase): inhibitor; biochemical pActivity 5.82
- COQ8A (coenzyme Q8A): inhibitor; biochemical pActivity 6.18
- GALK1 (galactokinase 1): inhibitor; biochemical pActivity 5.74
- NME2 (NME/NM23 nucleoside diphosphate kinase 2): inhibitor; biochemical pActivity 5.72
- PIK3CD (phosphatidylinositol-4,5-bisphosphate 3-kinase catalytic subunit delta): inhibitor; biochemical pActivity 6.79

Compound: SB-742864
